Pestalotiopsis sp.: curated Gene Ontology annotations
Source: UniProt-GOA
Evidence codes: IDA direct assay

chitin catabolic process (biological process, GO:0006032)
- CDA (Chitin deacetylase): involved in, IDA PMID:27901067

symbiont-mediated evasion of host immune response (biological process, GO:0042783)
- CDA: involved in, IDA PMID:27901067

extracellular region (cellular component, GO:0005576)
- CDA: located in, IDA PMID:27901067

chitin deacetylase activity (molecular function, GO:0004099)
- CDA: enables, IDA (part of symbiont-mediated evasion of host immune response) PMID:27901067
